Testis - Leydig cells (cell type enriched in tissue)
Homo sapiens, Human Protein Atlas

Genes (18):
- ALDH3A2 (aldehyde dehydrogenase 3 family member A2)
- CALB2 (calbindin 2)
- CYB5A (cytochrome b5 type A)
- CYP11A1 (cytochrome P450 family 11 subfamily A member 1)
- DHCR24 (24-dehydrocholesterol reductase)
- EPHX1 (epoxide hydrolase 1)
- FADS1 (fatty acid desaturase 1)
- GSTA1 (glutathione S-transferase alpha 1)
- INSL3 (insulin like 3)
- LDLR (low density lipoprotein receptor)
- MEDAG (mesenteric estrogen dependent adipogenesis)
- PGRMC1 (progesterone receptor membrane component 1)
- PLEK2 (pleckstrin 2)
- PRR13 (proline rich 13)
- RBP1 (retinol binding protein 1)
- SLC16A9 (solute carrier family 16 member 9)
- SOAT1 (sterol O-acyltransferase 1)
- STAR (steroidogenic acute regulatory protein)
